GO term: erythrocyte development
Species: Danio rerio
Database: Gene Ontology annotations
Description: The process whose specific outcome is the progression of an erythrocyte over time, from its formation to the mature structure.
Identifier: GO:0048821
Synonyms: RBC development; red blood cell development
Parent terms: is a myeloid cell development; part of erythrocyte differentiation
Child terms with annotated genes: erythrocyte maturation (10); enucleate erythrocyte development (1); nucleate erythrocyte development (11)
Aspect: biological process
Evidence codes: IBA biological aspect of ancestor; IGI genetic interaction; IMP mutant phenotype

Genes annotated directly (22):
- tp53 (tumor protein p53): acts upstream of or within, IGI with rpl11 PMID:26109203
- hmgcs1 (3-hydroxy-3-methylglutaryl-CoA synthase 1 (soluble)): acts upstream of or within, IMP PMID:30987969
- sptb (spectrin, beta, erythrocytic): acts upstream of or within, IMP PMID:11060238
- ptpn9a (protein tyrosine phosphatase non-receptor type 9a): acts upstream of or within, IMP PMID:24727614
- mms22l (MMS22-like, DNA repair protein): acts upstream of or within, IGI with ZFIN:ZDB-MRPHLNO-260122-1, ZFIN:ZDB-MRPHLNO-260122-2 PMID:41446536
- lmo2 (LIM domain only 2 (rhombotin-like 1)): acts upstream of or within, IMP PMID:23285103
- hbba2 (hemoglobin, beta adult 2): involved in, IBA
- stat5a (signal transducer and activator of transcription 5a): acts upstream of or within, IMP PMID:16459186
- sec23b (SEC23 homolog B, coat complex II component): acts upstream of or within, IMP PMID:19561605
- hbae5 (hemoglobin, alpha embryonic 5): involved in, IBA
- gata2a (GATA binding protein 2a): acts upstream of or within, IMP PMID:19924233
- clpxa (caseinolytic mitochondrial matrix peptidase chaperone subunit Xa): acts upstream of or within, IMP PMID:25957689
- slc48a1b (solute carrier family 48 member 1b): acts upstream of or within, IMP PMID:18418376
- hbba1 (hemoglobin, beta adult 1): involved in, IBA
- alas2 (5'-aminolevulinate synthase 2): acts upstream of or within, IMP PMID:25957689
- cul4a (cullin 4A): involved in, IMP PMID:31101894
- cdan1 (codanin 1): acts upstream of or within, IGI with ZFIN:ZDB-MRPHLNO-260122-1, ZFIN:ZDB-MRPHLNO-260122-2 PMID:41446536
- spi1b (Spi-1 proto-oncogene b): acts upstream of or within, IMP PMID:19139076
- akap10 (A-kinase anchoring protein 10): acts upstream of or within, IMP PMID:28553927
- hif1al (hypoxia inducible factor 1 subunit alpha, like): acts upstream of or within, IMP PMID:33037038
- melk (maternal embryonic leucine zipper kinase): acts upstream of or within, IMP PMID:16024803
- dock4a (dedicator of cytokinesis 4a): acts upstream of or within, IMP PMID:26578796

Further genes annotated to more specific terms (17):
- ddx41 (DEAD-box helicase 41)
- slc40a1 (solute carrier family 40 member 1)
- adnp2a (ADNP homeobox 2a)
- adnpa (activity dependent neuroprotector homeobox a)
- tal1 (T-cell acute lymphocytic leukemia 1)
- adnpb (activity dependent neuroprotector homeobox b)
- klf3 (KLF transcription factor 3)
- hscb (HscB mitochondrial iron-sulfur cluster cochaperone)
- si:ch1073-75o15.3 (si:ch1073-75o15.3)
- bdh2 (3-hydroxybutyrate dehydrogenase 2)
- smim1 (small integral membrane protein 1)
- kmt2a (lysine methyltransferase 2A)
- egln1a (egl-9 family hypoxia inducible factor 1a)
- egln1b (egl-9 family hypoxia inducible factor 1b)
- nemp1 (nuclear envelope integral membrane protein 1)
- klf6a (KLF transcription factor 6a)
- epoa (erythropoietin a)
